Organism: Drosophila melanogaster
Source: Alliance of Genome Resources disease annotations
Evidence codes: IEA electronic annotation

Associated genes (1):
- CysRS-m (Cysteinyl-tRNA synthetase, mitochondrial): implicated via orthology, IEA based on CARS2 (Hsa)

Disease: combined oxidative phosphorylation deficiency 27
A combined oxidative phosphorylation deficiency that has material basis in homozygous or compound heterozygous mutation in the CARS2 gene on chromosome 13q34.
Identifier: DOID:0111489
Synonyms: CARS2-RELATED CONDITION; combined oxidative phosphorylation defect type 27; COXPD27
Parent terms: is a autosomal recessive disease; is a combined oxidative phosphorylation deficiency
